Organism: Bos taurus
Source: Gene Ontology annotations
Aspect: cellular component
Evidence codes: IBA biological aspect of ancestor; IDA direct assay; IEA electronic annotation

Genes annotated directly (12):
- ATP6V0A2 (ATPase H+ transporting V0 subunit a2): part of, IEA
- ATP6V0B (ATPase H+ transporting V0 subunit b): part of, IDA PMID:32764564
- ATP6V0E2 (ATPase H+ transporting V0 subunit e2): part of, IDA PMID:32764564; IBA
- RNASEK (ribonuclease K): part of, IDA PMID:32764564; IBA
- ATP6V0A4 (ATPase H+ transporting V0 subunit a4): part of, IEA
- ATP6V0D1 (ATPase H+ transporting V0 subunit d1): part of, IDA PMID:32764564
- ATP6V0E1 (ATPase H+ transporting V0 subunit e1): part of, IBA
- TCIRG1 (T cell immune regulator 1, ATPase H+ transporting V0 subunit a3): part of, IEA
- ATP6AP2 (ATPase H+ transporting accessory protein 2): part of, IDA PMID:32764564
- ATP6V0A1 (ATPase H+ transporting V0 subunit a1): part of, IDA PMID:32764564; IEA
- ATP6V0C (ATPase H+ transporting V0 subunit c): part of, IDA PMID:32764564
- LOC101905465 (V-type proton ATPase subunit e 1-like): part of, IBA

GO term: vacuolar proton-transporting V-type ATPase, V0 domain
The V0 domain of a proton-transporting V-type ATPase found in the vacuolar membrane.
Identifier: GO:0000220
Synonyms: vacuolar hydrogen ion-transporting ATPase V0 domain
Parent terms: is a proton-transporting V-type ATPase, V0 domain; part of vacuolar proton-transporting V-type ATPase complex
